Set: Epilepsy progressive myoclonic type 3
Species: Homo sapiens
Database: Enrichr library Rare Diseases AutoRIF ARCHS4 Predictions
Set type: genes associated with a disease
Resource: https://amp.pharm.mssm.edu/geneshot/

Genes (200):
ABCD1, ABHD12, ABR, ACAP3, ACP2, ACP5, AGAP3, AGPAT3, AKT1S1, AMPD3, ANAPC2, AP1B1, AP5Z1, ARHGAP31, ARHGEF10L, ARHGEF11, ARHGEF2, ARL8A, ATXN7L3, C1QA, C1QC, CAMTA2, CAPG, CCR1, CCR5,
CD14, CD163, CD68, CD81, CDC42BPB, CEBPB, CENPB, CH507-9B2.1, CHMP4B, CIC, CLCN7, CLIP2, CLPTM1, CMKLR1, CREG1, CSF1R, CTSB, CTSD, CTSL, CTSZ, DAGLA, DNAJB2, DNAJC5, DNM2, DOT1L,
EHBP1L1, EHD1, ELL, EMILIN2, ENG, FAM20C, FCGRT, FHOD1, FLII, FOLR2, FTL, GAA, GAK, GAS7, GM2A, GPR84, GRINA, GRN, HMOX1, ICAM1, IER3, IFI30, IGF2R, ILRUN, INF2,
KIAA0930, KIF1C, KLHL21, LAMP1, LGMN, LHFPL2, LILRB4, LILRB5, LMNA, LRP1, MAFG, MAN2B1, MAP4, MAP7D1, MAPKAPK2, MEF2D, METRNL, MGAT1, MGRN1, MINK1, MMP19, MMP9, MYO9B, NACC2, NCOR2,
NDRG2, NEK6, NEURL4, NFE2L1, NFKB2, NFKBIE, NINJ1, NPC1, NPL, NPLOC4, NUCB1, OGDH, OGFR, OGFRL1, PDE4A, PDE4DIP, PDXK, PFKFB3, PHRF1, PI4K2A, PIM3, PIP5K1C, PKD1, PKD2L1, PLA2G7,
PLAUR, PLD3, PLEKHM2, PLEKHO2, PNPLA6, PPARD, PPP1R12C, PPP1R9B, PPP3R1, PRKACA, PSAP, PXDC1, RAB35, RAB5C, RAB7B, RALGDS, RAPGEF1, RASSF4, RNASE1, RNH1, RPTOR, SBF1, SBNO2, SCAF1, SCN1B,
SDF4, SEMA6B, SHISA4, SIGLEC1, SIGLEC9, SIRPA, SKI, SLC15A3, SLC16A3, SLC43A2, SLC66A2, SOD2, SPHK1, SPSB1, SRC, SRXN1, STAB1, TAOK2, TBC1D2, TBC1D9B, TEF, TFE3, TICAM1, TLN1, TMBIM1,
TMEM127, TMEM63B, TNIP1, TNS3, TOLLIP, TOM1, TOM1L2, TPCN1, TPRA1, TRIP10, TSPAN4, UAP1L1, UPF1, USF2, USP12, VAC14, VSIG4, WBP2, WDR81, WDTC1, ZBTB47, ZDHHC5, ZFYVE26, ZNF710, ZSWIM8
